Organism: Caenorhabditis elegans
Source: WormBase anatomy annotations

Genes expressed here (3):
- pha-1 (F-box domain-containing protein;FTH domain-containing protein): WBPaper00002047
- hlh-1 (Myoblast determination protein 1 homolog): WBPaper00001358; WBPaper00002044
- hcp-3 (Histone H3-like centromeric protein hcp-3): uncertain, WBPaper00005281

Structure: Capppaa
Embryonic cell of pedigree Capppaa.
Identifier: WBbt:0006682
Parent terms: is a body wall muscle cell from C lineage; is a embryonic cell; is a DML muscle
